Organism: Homo sapiens
Source: Harmonizome dataset Reactome Pathways 2024
Set type: pathway
Association: protein-pathway associations from curated pathways
Measurement: association by literature curation

Genes (42):
- AKAP8L (A-kinase anchoring protein 8 like)
- ASH2L (ASH2 like, histone lysine methyltransferase complex subunit)
- BOD1 (biorientation of chromosomes in cell division 1)
- BOD1L1 (biorientation of chromosomes in cell division 1 like 1)
- CXXC1 (CXXC finger protein 1)
- DPY30 (dpy-30 histone methyltransferase complex regulatory subunit)
- DR1 (down-regulator of transcription 1)
- HCFC1 (host cell factor C1)
- HCFC2 (host cell factor C2)
- KANSL1 (KAT8 regulatory NSL complex subunit 1)
- KANSL2 (KAT8 regulatory NSL complex subunit 2)
- KANSL3 (KAT8 regulatory NSL complex subunit 3)
- KAT14 (lysine acetyltransferase 14)
- KAT2A (lysine acetyltransferase 2A)
- KAT2B (lysine acetyltransferase 2B)
- KAT8 (lysine acetyltransferase 8)
- KDM6A (lysine demethylase 6A)
- KMT2A (lysine methyltransferase 2A)
- KMT2B (lysine methyltransferase 2B)
- KMT2C (lysine methyltransferase 2C)
- KMT2D (lysine methyltransferase 2D)
- MBIP (MAP3K12 binding inhibitory protein 1)
- MCRS1 (microspherule protein 1)
- MEN1 (menin 1)
- NCOA6 (nuclear receptor coactivator 6)
- OGT (O-linked N-acetylglucosamine (GlcNAc) transferase)
- PAGR1 (PAXIP1 associated glutamate rich protein 1)
- PAXIP1 (PAX interacting protein 1)
- PHF20 (PHD finger protein 20)
- PHF20L1 (PHD finger protein 20 like 1)
- PSIP1 (PC4 and SRSF1 interacting protein 1)
- RBBP5 (RB binding protein 5, histone lysine methyltransferase complex subunit)
- SETD1A (SET domain containing 1A, histone lysine methyltransferase)
- SETD1B (SET domain containing 1B, histone lysine methyltransferase)
- SGF29 (SAGA complex associated factor 29)
- TADA2A (transcriptional adaptor 2A)
- TADA3 (transcriptional adaptor 3)
- TASP1 (taspase 1)
- WDR5 (WD repeat domain 5)
- WDR82 (WD repeat domain 82)
- YEATS2 (YEATS domain containing 2)
- ZZZ3 (zinc finger ZZ-type containing 3)

Gene list: Formation of WDR5-containing histone-modifying complexes
Link: https://reactome.org/PathwayBrowser/#/R-HSA-9772755
